Organism: Homo sapiens
Source: Harmonizome dataset TISSUES Text-mining Tissue Protein Expression Evidence Scores
Set type: tissue
Association: protein-tissue associations from automated text-mining of biomedical literature
Measurement: association by text-mining

Genes (150):
- PGR (progesterone receptor)
- PAEP (progestagen associated endometrial protein)
- ESR1 (estrogen receptor 1)
- RBM43 (RNA binding motif protein 43)
- CSH1 (chorionic somatomammotropin hormone 1)
- CSH2 (chorionic somatomammotropin hormone 2)
- WNT16 (Wnt family member 16)
- SGCZ (sarcoglycan zeta)
- RNF144B (ring finger protein 144B)
- INHA (inhibin subunit alpha)
- WNT7A (Wnt family member 7A)
- POGLUT1 (protein O-glucosyltransferase 1)
- OXTR (oxytocin receptor)
- FGF7 (fibroblast growth factor 7)
- PTEN (phosphatase and tensin homolog)
- ASTN2 (astrotactin 2)
- IGFBP6 (insulin like growth factor binding protein 6)
- IGFBP1 (insulin like growth factor binding protein 1)
- PCNA (proliferating cell nuclear antigen)
- FZD10 (frizzled class receptor 10)
- MKI67 (marker of proliferation Ki-67)
- IGFBP5 (insulin like growth factor binding protein 5)
- CTNNB1 (catenin beta 1)
- LEFTY2 (left-right determination factor 2)
- MUC1 (mucin 1, cell surface associated)
- WNT11 (Wnt family member 11)
- FOXA2 (forkhead box A2)
- PTGDR2 (prostaglandin D2 receptor 2)
- FZD6 (frizzled class receptor 6)
- TP53 (tumor protein p53)
- HOXA11 (homeobox A11)
- IGFBP3 (insulin like growth factor binding protein 3)
- HTRA1 (HtrA serine peptidase 1)
- ENDOU (endonuclease, poly(U) specific)
- ECI2 (enoyl-CoA delta isomerase 2)
- PTGS2 (prostaglandin-endoperoxide synthase 2)
- IGFBP2 (insulin like growth factor binding protein 2)
- ESR2 (estrogen receptor 2)
- RSAD2 (radical S-adenosyl methionine domain containing 2)
- HPGD (15-hydroxyprostaglandin dehydrogenase)
- IGKV1D-42 (immunoglobulin kappa variable 1D-42 (non-functional))
- FGF10 (fibroblast growth factor 10)
- HSD17B1P1 (hydroxysteroid 17-beta dehydrogenase 1 pseudogene 1)
- IGF1 (insulin like growth factor 1)
- SPP1 (secreted phosphoprotein 1)
- HSD17B2 (hydroxysteroid 17-beta dehydrogenase 2)
- NOS3 (nitric oxide synthase 3)
- AR (androgen receptor)
- SCGB1A1 (secretoglobin family 1A member 1)
- PRLR (prolactin receptor)
- PAPPA (pappalysin 1)
- IFI30 (IFI30 lysosomal thiol reductase)
- MUC6 (mucin 6, oligomeric mucus/gel-forming (gene/pseudogene))
- RBMS2 (RNA binding motif single stranded interacting protein 2)
- RABAC1 (Rab acceptor 1)
- GNRH1 (gonadotropin releasing hormone 1)
- IL5RA (interleukin 5 receptor subunit alpha)
- MMP24 (matrix metallopeptidase 24)
- MAP2K7 (mitogen-activated protein kinase kinase 7)
- COL13A1 (collagen type XIII alpha 1 chain)
- LNPEP (leucyl and cystinyl aminopeptidase)
- CLDN14 (claudin 14)
- SERPINB7 (serpin family B member 7)
- ACVR1B (activin A receptor type 1B)
- NR2F2 (nuclear receptor subfamily 2 group F member 2)
- S100A13 (S100 calcium binding protein A13)
- SMTNL1 (smoothelin like 1)
- HOXA10 (homeobox A10)
- IFIH1 (interferon induced with helicase C domain 1)
- MCM7 (minichromosome maintenance complex component 7)
- MAML2 (mastermind like transcriptional coactivator 2)
- TYMP (thymidine phosphorylase)
- PGF (placental growth factor)
- DPP6 (dipeptidyl peptidase like 6)
- CTSZ (cathepsin Z)
- GRPR (gastrin releasing peptide receptor)
- ERAP1 (endoplasmic reticulum aminopeptidase 1)
- NCAM1 (neural cell adhesion molecule 1)
- CENPB (centromere protein B)
- EPM2A (EPM2A glucan phosphatase, laforin)
- PTAFR (platelet activating factor receptor)
- C3 (complement C3)
- MCM3 (minichromosome maintenance complex component 3)
- SLC2A8 (solute carrier family 2 member 8)
- FN1 (fibronectin 1)
- RPS6KB2 (ribosomal protein S6 kinase B2)
- SRD5A1 (steroid 5 alpha-reductase 1)
- RND3 (Rho family GTPase 3)
- ZC3H12D (zinc finger CCCH-type containing 12D)
- TNC (tenascin C)
- PLK1 (polo like kinase 1)
- CTNNA1 (catenin alpha 1)
- SEBOX (SEBOX homeobox)
- SCGB1D1 (secretoglobin family 1D member 1)
- PZP (PZP alpha-2-macroglobulin like)
- BRS3 (bombesin receptor subtype 3)
- NMBR (neuromedin B receptor)
- MUC4 (mucin 4, cell surface associated)
- INHBA (inhibin subunit beta A)
- OAS1 (2'-5'-oligoadenylate synthetase 1)
- SLC2A12 (solute carrier family 2 member 12)
- TMBIM6 (transmembrane BAX inhibitor motif containing 6)
- MMP11 (matrix metallopeptidase 11)
- BHLHE22 (basic helix-loop-helix family member e22)
- PROK1 (prokineticin 1)
- MSX1 (msh homeobox 1)
- MMP7 (matrix metallopeptidase 7)
- RB1 (RB transcriptional corepressor 1)
- PAX2 (paired box 2)
- AKR1B10 (aldo-keto reductase family 1 member B10)
- CDH1 (cadherin 1)
- FZD2 (frizzled class receptor 2)
- KLF9 (KLF transcription factor 9)
- VANGL2 (VANGL planar cell polarity protein 2)
- WNT5A (Wnt family member 5A)
- MIB1 (MIB E3 ubiquitin protein ligase 1)
- HPSE (heparanase)
- MEGF6 (multiple EGF like domains 6)
- CD3E (CD3 epsilon subunit of T-cell receptor complex)
- KLRD1 (killer cell lectin like receptor D1)
- EBAG9 (estrogen receptor binding site associated antigen 9)
- MMP1 (matrix metallopeptidase 1)
- PTPN13 (protein tyrosine phosphatase non-receptor type 13)
- PRL (prolactin)
- MUC7 (mucin 7, secreted)
- UCN2 (urocortin 2)
- GSTM3 (glutathione S-transferase mu 3)
- CTSL (cathepsin L)
- WNT2B (Wnt family member 2B)
- TTPA (alpha tocopherol transfer protein)
- PAF1 (PAF1 component of Paf1/RNA polymerase II complex)
- HSD3B1 (hydroxy-delta-5-steroid dehydrogenase, 3 beta- and steroid delta-isomerase 1)
- AMHR2 (anti-Mullerian hormone receptor type 2)
- BAX (BCL2 associated X, apoptosis regulator)
- GET4 (guided entry of tail-anchored proteins factor 4)
- UNK (unk zinc finger)
- IGFBP7 (insulin like growth factor binding protein 7)
- CYP11A1 (cytochrome P450 family 11 subfamily A member 1)
- AKR1C2 (aldo-keto reductase family 1 member C2)
- SFRP4 (secreted frizzled related protein 4)
- TIMP1 (TIMP metallopeptidase inhibitor 1)
- ASPH (aspartate beta-hydroxylase)
- CRH (corticotropin releasing hormone)
- CCND1 (cyclin D1)
- MET (MET proto-oncogene, receptor tyrosine kinase)
- OCLN (occludin)
- TIMP2 (TIMP metallopeptidase inhibitor 2)
- A4GALT (alpha 1,4-galactosyltransferase (P1PK blood group))
- IRF1 (interferon regulatory factor 1)
- EXTL3 (exostosin like glycosyltransferase 3)

Set: endometrial gland
The mucous secreting gland associated with the epithelium lining the uterus. These glands develop and secrete each menstrual cycle and are thought to provide initial blastocyst nutrition prior to implantation. (BRENDA Tissue and Enzyme Source Ontology, BTO_0003433)
